ADP-specific glucokinase activity
Xenopus tropicalis, Gene Ontology annotations

Catalysis of the reaction: ADP + D-glucose = AMP + D-glucose 6-phosphate.

Identifier: GO:0043843
Parent terms: is a kinase activity; is a phosphotransferase activity, alcohol group as acceptor
Aspect: molecular function
Evidence codes: IBA biological aspect of ancestor

Genes annotated directly (3):
- adpgk (ADP dependent glucokinase): enables, IBA
- adpgkl (ADP-dependent glucokinase like): enables, IBA
- XB5992952 (provisional ortholog of ADP dependent glucokinase): enables, IBA
